# PMC2908768__F4

Organism: Homo sapiens
Source: Harmonizome dataset PFOCR Pathway Figure Associations 2023
Set type: pathway

Cytokine signaling through the Jak/Stat pathway in mammary gland development (Pathway Figure Optical Character Recognition, )

Genes (12):
IL13, IL4, JAK1, JAK2, OSM, OSMR, PRL, SAA1, SAA2, SOCS1, SOCS3, STAT3

Study: PMC2908768
Link: https://pfocr.wikipathways.org/figures/PMC2908768__F4.html
